# gga-miR-183

Organism: Gallus gallus
Source: miRDB v6.0
Method: targets predicted by MirTarget, scored from 50 to 100; a score above 80 is most likely real

Predicted targets, score 80 to 90 (73):
NUDT4, CLCN3, NUFIP1, ING3, RREB1, MKL2, SLC22A23, TRIM32, ARHGAP6, CFL2, SPECC1, GOLPH3, REV1, DUSP10, FRMD5, PIGG, CCAR1, EDC3, ABI2, STK10, NUFIP2, ARHGAP18, BRMS1L, USP3, RAP2B,
SLC25A14, GPC1, MAP4K5, PUDP, NFE2L1, GPAM, RECK, BIRC6, ROBO2, NRBF2, NKX3-1, ABI1, UCHL3, CREM, DAB1, BMP2K, BCL2L13, TSHZ2, CLPTM1L, ASIC5, LOC427240, TMCO1, ARHGAP21, MARCHF1, VAT1L,
TAX1BP3, SESN3, EIF2D, STRN, PIPOX, ZEB1, ARHGAP8, SLC35F5, MBNL1, ALDH1L2, FAM117B, ARMC2, VEGFD, PTPDC1, TPX2, GABRG2, BNIP3L, FNDC3B, GALNT9, FLRT3, DIP2A, LOC101748311, VCPKMT

Predicted targets, score 90 to 100 (61):
- SLAIN1 (SLAIN motif family member 1)
- PRKCI (protein kinase C iota)
- ITGB1 (integrin subunit beta 1)
- TPM1 (tropomyosin 1)
- TTC7B (tetratricopeptide repeat domain 7B)
- RBMS1 (RNA binding motif single stranded interacting protein 1)
- ZBTB34 (zinc finger and BTB domain containing 34)
- STX7 (syntaxin 7)
- DIAPH2 (diaphanous related formin 2)
- SRSF2 (serine and arginine rich splicing factor 2)
- KIF2A (kinesin heavy chain member 2A)
- XPOT (exportin for tRNA)
- ARHGAP29 (Rho GTPase activating protein 29)
- PRKCH (protein kinase C eta)
- FCHO2 (FCH domain only 2)
- TAOK1 (TAO kinase 1)
- PPP2R5C (protein phosphatase 2 regulatory subunit B'gamma)
- TCF12 (transcription factor 12)
- PSEN2 (presenilin 2)
- TNIP2 (TNFAIP3 interacting protein 2)
- PRKCA (protein kinase C alpha)
- ZNF800 (zinc finger protein 800)
- CEP170B (centrosomal protein 170B)
- NRG1 (neuregulin 1)
- L3MBTL3 (L3MBTL histone methyl-lysine binding protein 3)
- SLITRK1 (SLIT and NTRK like family member 1)
- CSMD1 (CUB and Sushi multiple domains 1)
- KCNK2 (potassium two pore domain channel subfamily K member 2)
- CEP43 (centrosomal protein 43)
- CBFA2T3 (CBFA2/RUNX1 translocation partner 3)
- RALA (RAS like proto-oncogene A)
- EZR (ezrin)
- STS (steroid sulfatase)
- PPP2CB (protein phosphatase 2 catalytic subunit beta)
- SACS (sacsin molecular chaperone)
- DCLK1 (doublecortin like kinase 1)
- MTMR6 (myotubularin related protein 6)
- BNC2 (basonuclin 2)
- OSBPL8 (oxysterol binding protein like 8)
- LOC419404 (uncharacterized LOC419404)
- PPP2CA (protein phosphatase 2 catalytic subunit alpha)
- CRKL (CRK like proto-oncogene, adaptor protein)
- DGKH (diacylglycerol kinase eta)
- SNAP47 (synaptosomal associated protein 47)
- PLEKHA5 (pleckstrin homology domain containing A5)
- SLC6A2 (solute carrier family 6 member 2)
- ZFPM2 (zinc finger protein, FOG family member 2)
- AP3M1 (adaptor related protein complex 3 mu 1 subunit)
- ITFG2 (integrin alpha FG-GAP repeat containing 2)
- CLVS2 (clavesin 2)
- KDM2B (lysine demethylase 2B)
- LRRC1 (leucine rich repeat containing 1)
- NCLN (nicalin)
- RPS6KA3 (ribosomal protein S6 kinase A3)
- HAPSTR1 (HUWE1 associated protein modifying stress responses)
- EIF1AX (eukaryotic translation initiation factor 1AX)
- RAB30 (RAB30, member RAS oncogene family)
- PFN2 (profilin 2)
- PPP2R2A (protein phosphatase 2 regulatory subunit Balpha)
- NCK1 (NCK adaptor protein 1)
- KCNK10 (potassium two pore domain channel subfamily K member 10)

Transcript models since retired from RefSeq, score 80 or more (89):
- XM_015287862
- XM_004945512
- XM_015291886
- XM_015284136
- XM_015288544
- XM_015298618
- XM_015287865
- XM_015298556
- XM_015291883
- XM_015274086
- XM_015291515
- XM_015298528
- XM_015296726
- XM_015283165
- XM_004935549
- XM_015298628
- XM_015291960
- XM_015291988
- XM_015297072
- XM_015294274
- XM_015291903
- XM_015275593
- XM_015294379
- XM_015291924
- XM_015298603
- XM_004938815
- XM_015298594
- XM_015291892
- XM_015298532
- XM_015288542
- XM_004937583
- XM_015284690
- XM_015274067
- XM_015291661
- XM_015298609
- XM_420680
- XM_015284135
- XM_015287863
- XM_015291980
- XM_015287866
- XM_015298560
- XM_015294275
- XM_015291936
- XM_004938428
- XM_015278953
- XM_004945071
- XM_015284132
- XM_015295121
- XM_015278901
- XM_415449
- XM_015289938
- XM_015287867
- XM_004939091
- XM_015290631
- XM_015298613
- XM_015280203
- XM_015289010
- XM_015285343
- XM_015288545
- XM_015291912
- XM_015287868
- XM_015278767
- XM_015298573
- XM_004942982
- XM_015298564
- XM_015274066
- XM_015280996
- XM_015291953
- XM_015287861
- XM_015291896
- XM_015298535
- XM_015284133
- XM_015281898
- XM_425086
- XM_015298548
- XM_015283089
- XM_001234176
- XM_015291932
- XM_015291870
- XM_015295122
- XM_015287860
- XM_015291876
- XM_015287475
- XM_015285341
- NM_204265
- XM_015289626
- XM_015281260
- XM_015299656
- XM_015284134
